# WAY-627661

Organism: Homo sapiens
Source: Probes & Drugs

Targets (6):
- HSD17B10 (hydroxysteroid 17-beta dehydrogenase 10): biochemical pActivity 4.5
- MAPK1 (mitogen-activated protein kinase 1): biochemical pActivity 4.5
- AMPC: biochemical pActivity 4.05
- ALDH1A1 (aldehyde dehydrogenase 1 family member A1): biochemical pActivity 4.95
- KDM4E (lysine demethylase 4E): biochemical pActivity 4.4
- NPSR1 (neuropeptide S receptor 1): biochemical pActivity 4.9
